# PMC7733475-41525 2020 159 MOESM9 ESM.xlsx-IR2 All mutations-Supplementary Data 8 Mutations And CNAs Associated With IR Clusters INSR

Organism: Homo sapiens
Source: Enrichr library Rummagene kinases
Set type: gene sets mined from supplementary tables of open-access papers
Resource: https://rummagene.com/

Genes (1873):
TOMM40L, HBS1L, DRC7, PRSS1, ZBTB4, PDCD2L, USH2A, GNB1, S100A3, FZD10, LRIT3, TMEM214, GPC4, KRTAP9-6, HASPIN, GABRD, PPP1R3C, CEP350, SLC9A9, AKAP6, CD96, DLEC1, UGT2B4, SLCO3A1, TIAM2,
VPS13B, SV2A, TRPC7, MUC16, DNMT3A, NTNG2, PLXNA2, DSP, L3MBTL2, RNF220, FNDC3A, HSPB9, LNX2, ZEB2, USP17L22, MYO1F, IL9R, ZNF45, DNAH10, ZNF48, SLC9A6, TECTA, RBM12, RGS16, GRK2,
ZNF729, DMD, CFAP45, AMBP, SEMA4C, UNC50, USP17L27, SMC2, KRTAP9-2, TAP1, PCDHGA1, C1RL, ZNF219, MCF2, TMPRSS11E, OR11L1, ABCB1, PCDHA6, ITGB1BP1, MC3R, KIF4A, ZSCAN2, TIAM1, CCDC69, SLTM,
SMG7, POM121, HCN1, RIMS1, ECD, KLK1, CCL24, PIK3CA, NKX2-8, PLCG2, ACADM, ARHGEF15, PCDHB14, ITGA1, ZNF605, SIAH2, DOCK2, C1R, KIR3DL1, TNXA, SYNE1, EMP3, GRID2, ATP8B2, SALL2,
ANKRD42, NIBAN2, NEGR1, MYOT, IL3RA, HECW1, USP17L4, MCM3AP, CNTN3, NCKAP5, OR2Y1, KIF27, OBSCN, ARHGAP32, FGFR4, PRSS23, KIR2DL3, BSN, MTUS2, JPH1, TBCC, CEP83, OCA2, ABCA1, TAS2R4,
CYP3A5, PTX4, MED16, FDXACB1, SYNPO2, MAGEB6B, ITSN2, LRRFIP2, WASF3, CATSPERG, SHANK1, TLN2, ELMOD1, GOLGA1, CYP11B1, ABCF3, COX4I2, ITSN1, DOCK3, USP10, DNAH1, KLHL1, IFT81, TMTC1, PPRC1,
CDKN2A, ZNF585A, BARD1, DCAF5, NLRP4, MBD4, KCNG3, PLEKHA5, WRN, FAT4, MCM2, PSMA1, SERPINA6, CLCNKB, RSPO1, ALOXE3, MAST4, NAP1L3, ADAMTS3, GNB2, UBE3C, NRXN2, H4C11, DCLK3, ADAMTS15,
XRCC1, BIRC2, UBE2F, GARIN4, NOD2, LMLN, DHRS4, APLP2, ANO3, HLA-DRB4, ADAMTS16, NLRP7, STK11, TNPO1, PAH, CSF3R, DOCK10, MDM2, ARID1A, MGAT4C, LARP4, LMBR1, ROCK1, RNF43, CCDC70,
ZNF638, EPB41L3, ULK1, LOXL1, TAFA2, UGT1A8, ITPR2, RAB12, PES1, VCAN, HSD17B13, SEL1L, WDFY3, USP17L18, ASTN1, ATRNL1, TMPRSS3, KCNA6, OR5H2, PPP1R3B, CPB1, ABCC6, SEMA3E, TIPE2, NCAPH,
KIF22, LCMT2, ZDHHC5, SSX2IP, GARIN3, COL3A1, SH3BP4, ZNF180, AKT3, FLRT2, LRRN1, USP17L1, KIR2DL4, FASTKD1, SIPA1L3, OR5H15, PCDHB7, MYO5A, NIPA2, PFKFB3, LYPD6B, KBTBD2, P2RX7, KCNN2, IDO1,
ZFHX3, KRTAP11-1, ESPL1, HCRTR1, OR52N5, TDP2, MYOM2, ZNF608, FMO5, POLK, EPB41L4B, ZNF821, WDR89, IYD, ABTB2, PRL, GCC2, DKK2, COL5A2, RHCE, XRCC3, BMP1, NOS3, NUP210L, CCNL1,
CYTH2, PLEKHA8P1, TMEM94, PLPPR4, ASPA, MKRN3, FHOD3, MPP2, SLC13A4, SAMSN1, RARS2, IL18RAP, ARFGEF2, FEM1B, SLC2A10, H4C15, TMEM117, TMEM198, CELA3A, BCR, MREG, RAD51AP1, ZNF91, SERINC1, TMEM47,
COL11A1, TRPM1, PCDHA5, PCDHB1, SCAP, MAP4K5, FLNC, HAS1, ADAMTS8, TEK, NRP2, ZMAT4, UPK2, CCT8L2, SNRNP200, RUFY1, PHKA2, AMFR, LRRC8D, USP17L2, ITK, XAF1, PRAG1, PRDM11, L1CAM,
NLK, ZNF750, PRAM1, BBS2, PYHIN1, KATNIP, USP17L21, MPHOSPH8, TSSK1B, CD44, IFT140, NUP153, SEPTIN7, TMEM59, TAOK2, CDH17, BRCA1, SNAPC4, MED13L, METAP1, DPAGT1, ZNF880, SOX14, MED18, SPPL2A,
TRPM6, PIWIL1, FAT2, DNAJC13, CYP11A1, ZZZ3, TRPM4, RAB40AL, CISH, ABTB3, TMEM26, TRPA1, STAG2, OXCT2, CSTF2T, POLR3B, ITGA6, NIBAN3, SLC47A1, SPINK5, NEK9, WDCP, EXOSC5, ELP1, ZNF582,
SPHKAP, KRT24, ACRBP, CKMT1A, ANGEL2, SMARCE1, TMPRSS6, ATP5F1B, RPL7A, PEG10, LHX2, NLRP10, PARVB, HPR, TDG, USP43, CACNG2, LPXN, KIR2DS5, CDC37, TNNI3, FHIT, NAIP, ACSM3, ATG2B,
ACAN, LDHAL6A, CKMT1B, RPL12, LRP4, CRACD, PRSS3P2, KIR2DL5A, RBM27, GRIK2, KCNH4, LAPTM4B, EHBP1, NECTIN3, SECISBP2L, TRIM42, EDF1, APOA4, KRTAP5-7, THSD7B, MEFV, FYCO1, APRT, MTMR12, GRM6,
OTOF, ENPP7, ACTL6A, NHLRC3, ZNF735, GNB3, OR2M7, PFKFB4, CD8B2, FXR1, DLGAP2, GPSM1, PROM2, CILP2, FIP1L1, CARMIL3, NTF3, PCDH9, PCDHAC1, MEF2C, POM121B, FAT3, MYH2, AQP7B, TMEM132D,
CENPF, FBXO43, PPP1R1B, DOCK7, ALG12, FAM181B, CPAP, SLC12A5, ZSWIM3, ANKRD12, TGFBR2, CFHR2, PROKR1, TECPR1, SPTA1, TRAT1, MAPK8IP3, CYBB, OR2A14, RDX, SIGLEC24P, CD81, INSM1, NXNL1, SNTG1,
OR51A7, CNIH3, ANK1, CGRRF1, CCT3, TEX10, BRAF, GPR4, ZNF274, SMAD4, NKX2-5, H2AP, UBC, ARSA, USP17L8, H2AC4, NLRP12, USP20, MAN1A1, MUC13, LPIN1, NAPG, HECTD1, VARS1, SOCS2,
STAT6, ME3, ENPP4, SCARF1, SRGAP1, FAM170A, FAR1, NPY1R, ZDBF2, GAS7, CCDC43, TBC1D8B, VPS25, WDR48, ASS1, MUC2, SPATA17, ADGRD1, IMP3, DHX33, RINT1, TOX2, KIR2DS3, SRCIN1, UGT2B17,
LRCH1, FMNL3, DERL1, PCDHGB7, SEZ6L, ADGRG4, BRCA2, BSND, PDGFC, AFF3, GLMN, GALNT13, OR5H8, SMAD9, BDKRB2, HRNR, MYO18B, SNTB1, VTA1, B3GAT1, UBR4, ZNF585B, NCLN, NCKAP5L, NUB1,
PPFIBP1, CLK4, FIGNL1, RNF39, XKR4, WNT7B, MCAM, TRPV3, FSD2, OR4D10, IFT80, FCRL1, CYP8B1, CASP1, ECT2, FARSA, MS4A3, USP17L29, UNC13C, ARHGAP4, PSG9, DDC, ZFP28, NF1, OR11H6,
KIR3DS1, TRIM46, NPAS3, H2AC8, ALPK2, SCN11A, IGF2BP2, IGLL5, TNS1, PCDHGB1, AP1AR, SLU7, HAS3, ZNF420, CARM1, TSHZ3, ATP10B, UGT2B11, APCDD1, KCNH1, UTRN, OR10G2, KCNQ3, DNAH2, RBM45,
CCT8L1P, OR8G5, PHLDB2, MEOX1, F2RL1, SLC6A17, TNRC6C, UGDH, PMPCB, DHX38, KRT28, MIB1, CRTAC1, ZNF831, USP17L15, TDRD5, MYO1D, ZC3H6, ACLY, FLG2, ZNF679, PRODH2, TPR, MAP3K5, IL34,
AIFM1, MRPS14, CHSY3, OR4S2, ZNF208, CHML, USP17L6P, PLEKHG2, HMCN1, SNX6, SCN8A, NIPBL, TNRC18, MAP1B, H4C6, NFKBIZ, PLAAT5, ADGRB2, FANCM, UNC45B, ADAM17, CYP2A13, ZNF121, TCF7L1, TMEM132E,
WDR90, NLRC5, SF3B1, FARP2, ADGRE5, SLC17A3, KIR2DL2, ITFG2, BEND4, ATP10A, PIGQ, ST6GAL2, USP17L17, NOL7, PPP2R1A, SAMM50, OR8I2, ZEB1, PRPF8, PSG1, USP17L19, IGF2R, NUP88, OR2M2, FCER1G,
SIGLEC1, NEU4, CRYBB1, A4GNT, OR56A3, NCKAP1L, APBA2, ZFHX4, PPP1R9B, UBA7, OR2T29, ETS1, UBP1, HELZ, PRRT2, CROCC, CELA3B, BCHE, TOR2A, PAMR1, ICA1, TRADD, TNXB, CCDC85A, HAUS8,
TRIOBP, LIG3, PURB, RASAL3, MAGEB4, DCUN1D4, RNF157, ARHGAP33, NRSN1, CEACAM1, BEST1, MFHAS1, HVCN1, RYR1, SSH1, CR1, WNT3A, PKD2, HGFAC, F5, PCDHGB4, UGT2B10, RAPGEF3, ENOX1, ATM,
PLD5, SPRYD4, OSBPL5, MYH11, SLC46A3, FLT3LG, OR2AK2, KRTAP9-7, ADORA3, KCNT1, EEPD1, SLC6A18, CELF5, PTPRF, TACR3, GABPB2, DICER1, KIR2DL5B, LUZP1, FBXL5, ZNF3, ELAVL2, TSPAN17, PRR16, ASCC3,
PLXNB2, PPP2R1B, CHL1, SLC14A2, PRR5L, EVX2, ALPP, LIMCH1, GALNT17, RPL32, NANOG, FRYL, RNF38, JAKMIP2, TM6SF1, SATB1, ATP7A, DGUOK, KCTD7, PLCB2, KLHL32, LRFN1, WAPL, STXBP5L, WDR6,
KLHL31, FHIP1B, GPR21, BFSP2, LAMA3, FTMT, FSTL5, SLC10A6, PCDHB15, OR4A47, MAGI2, ZNF354A, PRG4, ZMYND12, ASPM, DEDD, UNC5A, DSCAM, KCNA1, PRSS3, MYLK, TMEM175, TPCN2, OSBPL11, FOLH1B,
ACOT7, PDE10A, IL4R, CDIPT, TSHZ2, IDH2, SPP2, ADGRB3, KRTAP5-10, TM6SF2, FRMPD1, ASPRV1, TP63, PACRG, CD86, ROS1, GFAP, H4C5, RBP3, SETD1A, TEX101, TBCK, UPK1A, PDAP1, GPR158,
CHD3, EXOC5, BCL11A, SORCS2, MYBPH, SGO2, USP17L5, SGSM1, LRBA, PFKL, USP17L12, FGD4, FCRL2, CD99, NUF2, PSME4, PLEKHM3, PI15, BTBD7, KCNJ11, HOXC11, ADAM28, USP17L26, CTSE, INSYN1,
BTBD3, OXGR1, TMPRSS11D, GART, FAM193A, TLL2, VSNL1, ANO1, H6PD, ATP2C2, TM9SF2, MUC6, USP17L24, JAK1, CLEC4F, PTDSS2, PLK4, TRPC6, LRP1, ZAN, OR2K2, WTAP, PDCD4, GPSM2, TCERG1,
GRM8, ESRRG, ZNF521, EGF, B3GAT3, GLYAT, MYH1, GAR1, SOX17, GOT1, OR8K3, SPNS2, CAND2, PPFIA2, ADAMTS18, STK38L, COPA, PTCHD3, MAPKBP1, MTR, ZKSCAN2, MAB21L1, CAD, MYO9B, RAPSN,
NEK10, AGBL2, VPS13C, IGDCC4, HOXC4, ATP12A, CPLANE1, GRIN2B, OR4A4P, FIBIN, RPL35A, WFIKKN1, ENC1, RCOR2, TEX12, CASQ2, LAMA5, ABHD8, ASPG, WNT2B, KIRREL3, XAB2, SRPK3, MYO5C, PCDH11X,
MINDY4, MANEAL, ATAD2B, EML1, ATF6B, USP17L25, AQP7, EP300, ATR, CFAP300, ANGPTL2, PLIN4, SLC24A2, CCDC190, ZBTB16, FHOD1, GPR179, ADRA1A, IFNGR1, SCN1A, RIMS4, RAB40A, FBXW7, GARRE1, SIPA1L1,
VCL, PCBP3, PLK2, GNB1L, COL19A1, CNTN1, UGT2B7, ZNF266, PCDHGA10, IFT46, DCTN1, NEK4, KRIT1, HLA-DRB3, GABRG3, CABP1, KCNA7, MRPS27, POM121C, UGT2B15, ERC1, DNAH3, GNAS, FANCD2, CTNNB1,
NIPAL3, PCDH7, GNPTG, MYT1L, CELF6, LIPG, HIPK3, EPHA4, ZGRF1, PHACTR1, PCDHA13, SLIT1, CENPE, INPP4A, EPHA8, PLD2, TRHDE, DHRS4L1, SORCS1, RHD, KRTAP9-8, IL31RA, USP28, PARP9, VWF,
RELCH, DST, RAD52, RPS6KA2, FFAR2, ABCA12, KRTAP24-1, H4C9, MACROH2A2, TTC21A, CHEK2, RNF169, CHRM1, ZNF722, NPC1, STAC, ELK4, SLC47A2, IRS1, GLRA1, NUP210, TYRP1, PCDHA9, ITPA, ABCB6,
LRRC7, PEX12, FBN2, ZHX2, RNF213, WDR17, NOP14, PCDHB13, CPNE2, NANOGP1, CNBP, NADSYN1, PPM1G, KRAS, MYH7B, KIAA1210, PAPLN, OR4E2, PTPRT, KDM5B, KIR2DL1, P4HA1, USP17L3, CEP192, CLEC1B,
OR10C1, CBLL1, SUGT1, CDH8, SLC4A3, CHD9, PDLIM5, SGSM3, SLIT3, IGHMBP2, SAG, EFTUD2, CEP72, TPM1, DGCR8, MORN3, TTN, MARCO, ZNF562, ELMOD3, NIPA1, PCDH12, TYW2, PCDH18, ROBO2,
BARHL2, SEC31A, PREX1, ANO6, SETMAR, RNF40, XYLT1, INSRR, HK3, CHST1, RHOBTB1, TCF4, KLK15, RILPL2, RAB11FIP1, ITPRIPL2, PEX16, INPP5B, C8A, COLEC12, SLC25A36, DGCR2, HTR1A, CACNA1E, POGLUT3,
GAA, SLC7A3, TMEM131L, MARK2, HADH, CYP2A7, PHIP, TBC1D22A, TBX5, AOC2, FAM13B, MECP2, TFAP2C, ESRRA, CYP21A1P, IRAG1, ATP2C1, ADSS1, DNER, SLCO2B1, NLRP2, VAX2, TRMT2A, GRIN3B, CKAP2L,
SPDYA, TEX19, RREB1, CUBN, GATAD2B, STOX1, CDH22, PRPS1L1, CBFA2T2, MND1, HDAC9, SORBS2, SMCHD1, MLH3, ATXN2L, LHCGR, TNC, SLC5A2, COL6A2, THY1, EXT2, CLSTN2, THRAP3, GLI3, SLC18A3,
C1S, STAC3, BLOC1S3, KIAA1217, H4C13, EML3, PKD1, TSKS, PUS3, B3GALT1, H4C1, PKHD1, MEF2D, PGLYRP2, JOSD1, SPEF2, GALNT6, BRWD3, NCOA6, CELF1, OR10J1, CHST12, SLC12A2, TMEM52, CPA3,
ATG2A, RAB3GAP2, KRT82, CCR2, OR51B2, MRPS12, DACH1, PBRM1, NNAT, CEPT1, OR2M5, DEF8, USP17L20, RPS6KA6, RPL36, ARHGAP31, MST1R, ARHGEF12, PASD1, CPNE4, POLR1B, DHX8, RECQL, MYBPC2, MOV10L1,
OR4C15, LMAN1L, UMOD, SFMBT2, CARD11, VBP1, SNCAIP, RNF125, GNS, AMPD3, FERMT1, KLF4, TBC1D10A, MPV17L2, TRAPPC14, MKI67, NLRP5, EGFLAM, CHGA, DNAH7, CFAP58, LRP6, IFT88, IP6K3, GLB1L2,
ATF5, PLS1, FRAS1, H4C2, USP17L13, SLC38A1, ZIC3, SCN9A, ANO5, RADIL, SI, PSG6, TPI1, BOC, MAK, EXTL3, CMYA5, H4C8, HYOU1, SEMA6D, FGF6, PDE4C, PREPL, CDC50B, ZNF561,
SPEG, COL24A1, CD207, RAG1, PPP1R16B, GPR183, EPHB2, SNX27, PPWD1, ENGASE, HLCS, BRD2, NRF1, ZNF107, SLC6A9, AHNAK, SH2B1, KCNA5, TUBG1, MNDA, ARL5B, PCDH11Y, TTC13, SCN5A, PSMB4,
EIF3F, HLA-DRB1, PHGDH, STEAP4, TLR1, ATP2B2, ALPI, OR7D4, SPTLC1, SYNRG, SCN4A, RYR2, HDAC5, NR1H3, BCOR, DISP1, C7, RND3, DYNC2H1, APBB2, CLK2, ASTN2, RSRC2, KRTAP9-3, NCAPD2,
EMSY, SYNE2, CHRNB4, ARHGAP28, CPXM2, OSMR, SURF4, AOC3, SEMA3F, F12, CSMD2, COG6, CEACAM5, MRC1, WWP2, ABCG8, SMYD5, KRTAP5-4, DRP2, RELN, LRRFIP1, CKAP5, CADM2, RAB40B, OR2T4,
VPS18, NOAZFP, PRSS35, KPTN, OR5M8, KIR2DS4, SIGLEC6, LCT, DNHD1, USP17L28, PDGFRB, ODF2, TREX2, FAT1, OR6C76, ARHGAP9, NANOGP8, CXCR1, ABCB4, MAGEB6, GMPPA, SETD2, SIGLECL1, NAA25, ZNF516,
SRL, GTF3C1, MAN2B2, NFASC, PCDHA7, SUMF2, OR8B12, EPHA7, ZNF471, KIR3DP1, INHBB, KRTAP9-9, KLHL38, GALNT10, MACF1, STOX2, OPRK1, ZNF506, DGAT1, CXCR2, TRPV4, ZBTB17, ARHGAP39, MX2, PMEPA1,
LRP10, KCNC1, C5AR1, NR6A1, TIGD5, KRTAP5-8, PKP2, NEB, HCN4, LPO, AHNAK2, ZSWIM2, LARGE2, C3, DISP3, PHF5A, GPR156, TULP3, KIF4B, ELOA, WAC, OR2T5, USP17L7, DYSF, CRYBG1,
NKX2-4, KIR3DL2, CLMN, HACE1, TP53, ITPR1, CIB2, CBLL2, ZMIZ2, LGR6, ARMC7, DBT, MYH7, POU6F2, PSG4, DHRS4L2, MAGEB2, USP17L11, SDK1, KRTAP9-4, ABCA13, ATRN, GP2, SON, DYNC1I1,
CD33, ERICH6, ARHGEF3, PTCH2, NUP205, TJP1, RMC1, CNTNAP4, KIAA1549, GDI2, TRPM2, RGS2, CPEB1, GALNT2, PCLO, NNT, PTPRN2, CACNA1H, SPRYD3, XPR1, MYLK3, SPART, MIX23, PKNOX2, PLEKHA8,
SGK1, ADCY5, STXBP6, MOCS1, CAVIN1, PDE3A, MX1, FBXO10, CTNND2, ADAMTS7, PLEC, RIC1, GBA1, PIAS2, CYP4B1, DSG2, GUCY2C, USP17L30, PREX2, HIVEP3, PRELP, PTPN23, DCST2, MIOX, PHLPP1,
ACSL4, PRSS2, CLINT1, NOSTRIN, B4GALNT1, EEF2, GAK, TASP1, U2AF1, KDM2B, ARID4A, ZNF32, MYO9A, MAP3K9, OR2M3, IFT122, PRKDC, FOXN4, UGT1A10, EWSR1, OR5H1, TRIM37, SPAG16, BEGAIN, PLEKHH2,
DGKI, PLOD1, CEACAM3, GRM1, STC2, PATJ, ZNF536, CFAP36, FREM2, GYS1, OR13C9, ACTB, SLF2, RNF180, MYH15, ALCAM, MEGF8, NOVA1, ATP5MC3, MGAM, CNGA2, CYP2R1, MYADM, HPSE2, GJA5,
CYB5R4, KRTAP5-2, KSR2, SCRIB, TUT4, C1QB, H4C12, TSC2, PTPN14, PLXNB1, LRP1B, IKBKB, PSMD1, ANKRD50, CDHR1, BMP7, USP17L10, SCARA5, ABHD6, PLCB3, EIF2AK2, ZC3H7A, USH1G, POU2F1, SLC7A7,
ADGRE2, ANKRD44, EFHD1, CTNNA2, H2BC13, ADRB2, ZCCHC14, ERCC6, FAM184A, CELF4, ABCC12, ASRGL1, MMP13, PGBD5, KCNQ2, RPH3A, GPR39, SERPINB10, NPTX1, NCAPD3, OR2A2, KCNC2, CYP11B2, PPP2CA, CEACAM6,
SPINK2, CDH4, PRC1, EIF4G1, H4C4, SRR, ADGRL1, WIF1, SUSD2, HAUS5, KIR2DP1, ZNF532, LRP2, PRMT5, JPH3, IFIH1, PSG8, FAM13C, NECAB1, CIDEB, DNAJC2, SOX5, ATG9A, CPNE8, THOC5,
OTUD6B, DDX47, ABLIM1, PAPPA2, PGLYRP1, CYB5R1, AGAP1, FTL, CR2, COL4A5, CASP2, LGR4, PTPRK, C6, POLR2G, ZFYVE26, WDR62, NONO, CLCN3, NUDT9, RP1, SSBP3, SHROOM4, PADI3, COL4A4,
MUC17, FAM180A, SDCCAG8, FBLN2, SARS2, LRRC23, RGMA, COL1A2, ZNF787, RET, CLCN6, CERCAM, ALDH1L1, H4C14, BIK, CELF3, PCDHA8, ZHX3, OR5A1, ZC3H12A, KLHL4, DOCK1, NGDN, CEP126, COL12A1,
MYO16, ARHGAP6, DUOX1, MYH4, NYNRIN, ANKS3, ZNF606, IQCB1, HPX, BARX2, ZNF99, MAGEB1, PDLIM3, CORO1B, HECW2, XRN1, PSG3, AQP7P3, H4C16, WDR44, SMC4, WIPI1, KCNA4, MCF2L, IMPG1,
UGT1A7, DDX55, EIF3D, SQSTM1, TMPRSS15, LDHAL6B, MAP4K4, DMBT1, DIDO1, BCAM, HIF1AN, CYRIA, GRID1, TSSK1A, FBXO40, CYP21A2, ZNF804A, DHX36, CEP63, PCSK7, IGF1R, CRYZL1, PTPRD, VPS13D, NSUN3,
ADAMTS12, PDZRN3, TJP2, BECN1, LRRC17, GAD2, MAP3K4, SLC1A4, JAGN1, GLI1, CEACAM4, ARHGAP21, DND1, AGL, SLC12A4, MYH10, CR1L, CFHR1, CARD9, RP1L1, MTREX, PITPNM2, PHF3, TBCCD1, RANBP2,
BDP1, H1-5, PRKCD, FOLH1, P2RY1, USP40, ANKK1, BTRC, OXNAD1, UMODL1, KIFC3, CLIP1, LATS1, DMAC2, NFRKB, SCAF1, GOLGA3, FUZ, H4C3, SYT3, CLXN, PLD4, DSCAML1, ZNF486, ZC3HC1,
SPEN, VRK1, CEACAM7, CLSTN3, KIR3DL3, MED1, MBIP, CDH2, PBXIP1, GYS2, ZNF212, XPNPEP1, FASTKD5, PSG7, PASK, SGCD, ASTE1, PRX, CACNA1B, RBMS2, KCNS3, KLHL5, PCSK2, UVRAG, KIAA1755,
RPS6KA5, LGALS1, EXTL1, NIBAN1, CYP19A1, MOS, NTRK3, ELK1, TP53BP2, MAGEL2, SRFBP1, NPAS4, NOX1, EHHADH, PROX1, PCDHB8, TMEM215, KIR2DS2, CCN4, TMEM53, GIMAP1, HLA-DRB5, ZNF483, TOP2B, UGT1A9,
ATP7B, DUSP16, ZC3HAV1, UXS1, PHACTR3, KLHL34, CLCNKA, TTYH2, SCUBE1, IRF2, COL18A1, UROC1, ALPG, RCAN3, TBKBP1, HTRA1, HP, LAMA4, HMGCR, ARHGAP36, CLCA1, PCDH15, JADE2, SLC6A2, PSD,
TMEM131, KDM3A, FAM135B, INPP5J, LRRC32, INTS9, UGT2B28, DGKQ, KIF20A, DIS3L, CYTH4, BRAP, ELOVL4, IGLL1, ZNF646, CAPZA1, PAQR6, OR52R1, ARHGAP10, ADAMTSL3, PTPRE, ESRP2, KIF1A, ARRDC1, ADAMTS19,
NOP16, BLTP3B, CD8B, ADAMTSL4, NEK1, LSM14B, TUFT1, ARMC9, CCL8, NELL2, NES, EIF5, ADAR, CCAR1, PER2, CELSR1, KIR2DS1, ALS2CL, GNA15, CYP2A6, TBC1D9, OR5P2, MRPS33

Study: PMC7733475
